# MOLIBRESIB

Organism: Homo sapiens
Source: DGIdb

Targets (6):
- ARID1A (AT-rich interaction domain 1A): JAX-CKB
- BRD2 (bromodomain containing 2): inhibitor; ChEMBL, GuideToPharmacology
- BRD3 (bromodomain containing 3): inhibitor; ChEMBL, GuideToPharmacology
- BRD4 (bromodomain containing 4): inhibitor; ChEMBL, GuideToPharmacology, TTD
- BRDT (bromodomain testis associated): inhibitor; ChEMBL
- DNER (delta/notch like EGF repeat containing): TTD
